Organism: Saccharomyces cerevisiae
Source: TFLink, small- and large-scale evidence

Targets (649):
RPL19B, MSS1, BBP1, XBP1, PDC1, YOP1, RMI1, PHO23, DPH6, VPS73, GMC1, RPA14, COQ6, TEM1, YCS4, OLE1, RPS4B, RAD17, CTO1, RPL37B, RPL42B, YRF1-1, POL32, WSC4, PMA1,
SOK2, PCM1, PDR15, RPL12B, RPS16A, ISA1, CDC19, ISD11, SCW10, FRE8, EXG1, STP4, PYC1, RPC17, CLB1, UBA2, RTS3, LAG2, HSC82, HSP82, HSP42, RBA50, FRT1, MTD1, HOG1,
PRC1, PEX28, PLB2, GLN1, ATP25, TRZ1, MET17, SLX8, TY1B-OR, RPS11A, YAP3, TY4A-H, MLP1, RGI2, CPA1, RSB1, SPO24, SNF11, RPS11B, SNA2, APS2, AFT1, RPP1B, COG8, YGK3,
RPL38, AAC3, RPL41B, MUP1, AHP1, IME2, GND2, RPL21B, ATG31, PMP1, CYC1, RPL30, HAP4, MFA2, RPM2, TPO2, GUP2, TY3B-G, RPS22A, MTC7, RPS23A, TEF1, HYP2, SSA2, MDM38,
ANB1, RPH1, MSN2, RPL40B, ARA2, GRX3, RPS25A, HOF1, GPD1, PFS1, OCA5, RNR2, PMT7, SGA1, ATG27, CLB6, PEX1, DDR2, TY1A-DR2, DCV1, LYS2, SSE1, EFB1, NOT5, TY2B-DR3,
HXT5, ROX3, SFT1, MLP2, FRE6, RPL2B, MLH2, NSR1, COA2, YRF1-5, SGO1, REH1, MRPL10, AGP1, TY1A-LR3, ENV9, TRM12, EST3, MIP6, DCD1, TY1B-LR3, LCB1, RPA135, RPL8B, RPL21A,
FUN19, CYR1, PRY1, RPL41A, UTP20, CMR3, CUS1, HHY1, AIM29, RPL20A, SCP1, SUR1, CUP9, RPL18A, RPL26B, RPS14B, CAR2, IXR1, YKU70, PLM2, ADY4, TY1A-ML2, LCB3, URA2, CTH1,
IES6, PSA1, CCW14, TY2A-DR1, RKR1, SSM4, RHO3, DIF1, MRP13, RPL12A, MUD1, ADP1, IZH1, LCL1, ADH1, APD1, UTH1, TY4A-J, RPL24A, URA10, ERP2, RAD16, SDS23, CTK2, MIT1,
CLN3, CLN1, SIS2, LEU2, FKS1, RPS27A, ZEO1, MRS3, IRC15, YEH1, RPL19A, PTR3, UGO1, CLB5, HXT1, RPL40A, RPS18A, RPL6B, YVC1, ERG25, TY2B-DR1, HIS2, HSP104, ADA2, CPR1,
GID8, TEC1, SPO74, HAS1, RPS19A, RPS1A, PRP6, MID2, RPS10B, TAD2, GIR2, NAT3, IDH2, SLO1, BCH2, EGD2, PUT1, RAD7, GPH1, RPL6A, FES1, UBP9, TBS1, ARO3, TY2B-F,
TY1B-GR1, CHS7, TY3A-G, ERV15, MAM3, RAP1, SFP1, HYM1, NCE102, TY1A-OR, NUP192, PRE2, TY1A-PR1, RPL15B, GCD6, SOP4, PRY3, RPL34B, PLB3, RPS29A, QDR2, KRE33, NTG1, VMA6, TY1A-GR1,
RPL35A, FET3, ATG19, SMT3, YAR1, TY1A-NL1, SED1, BUD31, BMT5, CBT1, ECM30, RPS26B, CLU1, PTK2, VHR1, RPS29B, NET1, RPL39, RPL11B, TDH3, GLD1, KCC4, SEC7, SIS1, RPS2,
GAT1, HXT3, RPS17A, VMA3, TY1B-PL, RPL16A, PEX25, CKS1, PDS5, RPL22B, FDO1, TY1B-ML2, ASK1, HIT1, ARO8, TVP15, KTI11, ATP1, RPS27B, DIA3, IPT1, HCM1, RPL31B, LST8, MRM2,
RPN4, RSM26, LSM5, PPT1, GAT2, SUT2, HAP1, FCF1, CLN2, TDA1, URA4, HOR7, CSI2, SER1, RPS30A, TGL2, RPS1B, RPL32, HSP150, CAN1, LYS20, MIM1, GCN4, CWP2, TSR1,
FRS2, SLU7, RPS6B, HKR1, FUI1, ERV14, APS3, NPR2, PRK1, PRB1, RPS0B, AIM36, VPS53, PGK1, ISC10, MSP1, FAS1, MCM3, RPL31A, MYO2, VPS71, ATG41, SFG1, SPO12, ACO1,
ENO1, PCL1, TY1B-DR4, THI4, YME2, PSH1, TDA3, SIM1, AHA1, KEX1, RPS3, SLM4, TY2A-OR1, ILV2, EGH1, RPS17B, ASI1, SVP26, BUD9, TMA10, BUD22, DUS3, CCT6, TY1A-DR3, SCW11,
RSM10, BDF1, YKU80, JJJ2, MNL1, ACS2, RPS23B, TSR4, PDR16, BOP3, TY1A-GR3, PNC1, CTS1, TY2A-F, ECM12, RPL25, MIC19, RXT3, RPL14A, NDL1, RPT2, RPL36B, PIM1, RIB1, REC8,
FAR3, PIR1, SLS1, SPO20, TY1A-PR3, SOD1, RPS31, TY1B-PR1, CUR1, GPC1, ALD6, TIM13, TY4B-H, TY2A-DR3, ADO1, GNP1, YHM2, HHT1, TY1A-DR4, FKS3, PKH1, SKN1, CDC14, NTC20, SCW4,
TYW3, TY1B-ML1, STE6, GLY1, AIM25, SKS1, RPS4A, UGA4, NDE1, AAC1, RPS7A, CIT1, TIP1, TIF4631, EIS1, UFO1, SES1, GCN20, RPS24A, MRPL3, ZTA1, MDV1, TRM13, DUR3, FTR1,
PUF3, CCW12, ARG80, SEC10, AMD2, RRT15, GPD2, URA6, YAP1, GTS1, CRH1, TY1A-MR1, SRF1, RPL27B, FPS1, RPS0A, UTP6, SEM1, TY1A-PL, TIM21, TY1B-PR3, MRPS35, GDI1, SKG6, VOA1,
FBP1, OST5, MCD4, RPS7B, SPT7, TY2B-OR1, TY1B-GR3, ACO2, SNQ2, RPL35B, RPS30B, RPS6A, PCL2, TPO1, WSC2, CCW22, CDC42, TY1A-LR4, TYE7, ZPR1, CCA1, PMP3, CIS3, ROX1, SBA1,
PHO4, RPL27A, RPL24B, MDH2, MDY2, SSA1, ERG5, SGT2, YHP1, PDR5, MDM31, HMS2, MSN4, RNH203, YRF1-6, APJ1, TY1A-ML1, NRG1, ANP1, SAT4, RPS26A, HXT7, STE23, POP5, TEN1,
TY1B-DR5, ASN2, IRA2, RPS19B, KNH1, TY1A-A, UTP22, DIP5, CDC26, CYC8, PRE7, RKI1, TRX1, TCB1, COG2, RPL28, RPS10A, KAE1, RTA1, TIM10, FYV6, BTN2, BUD7, RPS20, RPL1B,
NMA1, YML6, BUR6, VEL1, INP2, TY1B-NL1, ECM33, DUR1, PTP3, MIL1, GIC2, MTC6, ENA1, RFT1, ERG11, HEK2, RPS21B, SNX4, RPS12, GIS4, RPS25B, RPL23B, AST1, RPL26A, KAR2,
TY1B-MR1, KNS1, PEX27, RPS14A, UBI4, TY1A-DR5, SWI1, MBF1, RNR4, RPS8A, RPL16B, PMD1, PGM1, SND1, MNT3, SRL1, HAA1, NUP2, HSL7, SIT4, THI20, RPL13B, UBC4, RPL11A, SGV1,
HHF1, VPH2, POP3, SUA5, RPL17B, ADR1, TKL2, KRE6, PAN1, NPR3, ERG6, MON1, RPL23A, MSH4, SFK1, RPS9B, MNN4, TY1B-DR3, PRM8, PPN1, HSP78, TCM62, SSA4, SEC59

Transcription factor: PGD1 (Pgd1p)
